Relations of Homo sapiens OR1D4 in curated interaction databases, through Pathway Commons

OR1D4 interacts with ADGRE5 (BioGRID) [PMID 33961781]; ADGRF1 (BioGRID) [PMID 33961781]; ADGRG1 (BioGRID) [PMID 33961781]; ADGRL1 (BioGRID) [PMID 33961781]; AGPAT4 (BioGRID) [PMID 33961781]; ALDH6A1 (BioGRID) [PMID 33961781]; ANO6 (BioGRID) [PMID 33961781]; CIB1 (BioGRID) [PMID 33961781]; ERMP1 (BioGRID) [PMID 33961781]; FZD2 (BioGRID) [PMID 33961781]; FZD6 (BioGRID) [PMID 33961781]; FZD7 (BioGRID) [PMID 33961781]; FZD8 (BioGRID) [PMID 33961781]; GBE1 (BioGRID) [PMID 33961781]; GPX8 (BioGRID) [PMID 33961781]; PROM1 (BioGRID) [PMID 33961781]; SGCB (BioGRID) [PMID 33961781]; SLC12A7 (BioGRID) [PMID 33961781]; SLC12A9 (BioGRID) [PMID 33961781]; SLC27A3 (BioGRID) [PMID 33961781]; SLC41A3 (BioGRID) [PMID 33961781]; TMC6 (BioGRID) [PMID 33961781]; TMEM87A (BioGRID) [PMID 33961781]; UBB (BioGRID) [PMID 33961781]; UNC93B1 (BioGRID) [PMID 33961781].